# DH domain binding

Organism: Homo sapiens
Source: Harmonizome dataset GO Molecular Function Annotations 2025
Set type: molecular function
Association: gene-molecular function associations from curated gene annotations
Measurement: association by literature curation

Interacting selectively and non-covalently with a DH (Dbl homology) domain of a protein. The DH domain contains three structurally conserved regions separated by more variable regions. It is composed of 11 alpha helices that are folded into a flattened, elongated alpha-helix bundle in which two of the three conserved regions, conserved region 1 (CR1) and conserved region 3 (CR3), are exposed near the centre of one surface. CR1 and CR3, together with a part of alpha-6 and the DH/PH (pleckstrin homology) junction site, constitute the Rho GTPase interacting pocket. (Gene Ontology, GO_0097161)

Genes (1):
- EPHA4 (EPH receptor A4)

Link: http://amigo.geneontology.org/amigo/term/GO:0097161
